Spinal Fractures
Homo sapiens, Harmonizome dataset HuGE Navigator Gene-Phenotype Associations

Broken bones in the vertebral column. (Experimental Factor Ontology, EFO_0003902)

Set type: phenotype
Association: gene-phenotype associations by automated GWAS curation
Measurement: genetic association by text-mining

Genes (33):
ALOX12, APOE, AR, CALCR, CASR, COL1A1, CTNNB1, CYP19A1, DKK1, ESR1, GALNT3, GHR, HSD11B1, IL1A, IL6, LCT, LEPR, LRP5, LRP6, MATN3, MTHFR, NOS3, P2RX7, PLXNA2, POSTN,
PPARG, SOST, TGFB1, THSD7A, TNFRSF11B, TNFSF11, VDR, WNT10B
